# fibroblast growth factor receptor signaling pathway

Organism: Bos taurus
Source: Gene Ontology annotations
Aspect: biological process
Evidence codes: IBA biological aspect of ancestor; IEA electronic annotation; ISS sequence or structural similarity

The series of molecular signals generated as a consequence of a fibroblast growth factor receptor binding to one of its physiological ligands.

Genes annotated directly (4):
- FGF3 (fibroblast growth factor 3): involved in, IBA; IEA
- CEP57 (centrosomal protein 57): involved in, ISS PMID:12717444
- FGF1 (fibroblast growth factor 1): involved in, ISS; IBA; IEA
- TRIM71 (tripartite motif containing 71): involved in, ISS

Genes annotated directly: involved in, IEA; IBA (4):
- FGFR1 (fibroblast growth factor receptor 1)
- FGF19 (fibroblast growth factor 19)
- FGFR4 (fibroblast growth factor receptor 4)
- FGF2 (fibroblast growth factor 2)

Genes annotated directly: involved in, IBA (16):
CHURC1, FGF17, KL, FGF5, FGF10, FGF22, FGF23, FGF8, FGF7, FGF6, FGF4, FGF16, FGF20, FRS2, SHCBP1, FGF18

Genes annotated directly: involved in, IEA (11):
- FLRT1 (fibronectin leucine rich transmembrane protein 1)
- IQGAP1 (IQ motif containing GTPase activating protein 1)
- FGFR2 (fibroblast growth factor receptor 2)
- HMCN1 (hemicentin 1)
- FLRT2 (fibronectin leucine rich transmembrane protein 2)
- FLRT3 (fibronectin leucine rich transmembrane protein 3)
- CHRD (chordin)
- FGFR3 (fibroblast growth factor receptor 3)
- TBX2 (T-box transcription factor 2)
- FGFRL1 (fibroblast growth factor receptor like 1)
- NOG (noggin)

Identifier: GO:0008543
Synonyms: FGF receptor signaling pathway; FGF receptor signalling pathway; FGFR signaling pathway; fibroblast growth factor receptor signalling pathway
Parent terms: is a cell surface receptor protein tyrosine kinase signaling pathway; part of cellular response to fibroblast growth factor stimulus
Child terms with annotated genes: fibroblast growth factor receptor apoptotic signaling pathway (1)
